# nuclear protein quality control by the ubiquitin-proteasome system

Organism: Mus musculus
Source: Gene Ontology annotations
Aspect: biological process
Evidence codes: IBA biological aspect of ancestor; IEA electronic annotation; ISO sequence orthology; ISS sequence or structural similarity

A protein quality control pathway that results in the breakdown of misfolded, damaged or unassembled proteins via a mechanism in which the proteins are ubiquitinated, and then targeted to nuclear proteasomes for degradation.

Genes annotated directly (7):
- Akirin2 (akirin 2): acts upstream of positive effect, ISS; ISO
- Cul3 (cullin 3): involved in, ISS; IEA; ISO
- Klhl15 (kelch-like 15): involved in, ISS; IBA; IEA; ISO
- Ncoa3 (nuclear receptor coactivator 3): acts upstream of or within, ISO
- Rara (retinoic acid receptor, alpha): acts upstream of or within, ISO
- Rxra (retinoid X receptor alpha): acts upstream of or within, ISO
- Ubr5 (ubiquitin protein ligase E3 component n-recognin 5): involved in, ISS; ISO

Identifier: GO:0071630
Synonyms: nucleus-associated proteasomal ubiquitin-dependent protein breakdown; nucleus-associated proteasomal ubiquitin-dependent protein catabolism; nucleus-associated proteasomal ubiquitin-dependent protein degradation; ubiquitin-dependent catabolism of misfolded proteins by nucleus-associated proteasome
Parent terms: is a protein quality control for misfolded or incompletely synthesized proteins; is a proteasome-mediated ubiquitin-dependent protein catabolic process; part of cellular response to misfolded protein
